# Pseudohypoparathyroidism

Organism: Homo sapiens
Source: Enrichr library Rare Diseases AutoRIF ARCHS4 Predictions
Set type: genes associated with a disease
Resource: https://amp.pharm.mssm.edu/geneshot/

Genes (200):
HSD17B6, AGT, INHBC, MBL2, SLC22A23, CFB, ZSWIM8, MAT1A, UGT2B7, FGL1, SLCO1B1, SNX33, CFI, SAA4, KIFC3, SORBS3, ASGR1, CTIF, MLXIPL, C1S, DPYS, HPX, KNG1, RP5-966M1.6, CYP2D6,
ARG1, LRP5, C4B, NRBP2, CYP2E1, ANG, POR, TNS1, AOX1, MINK1, APP, PLG, CEP170B, CYP2C9, ASGR2, ALAD, F7, F2, ATN1, CYP4A11, PRRC2B, SLC22A7, SPTBN1, HAO1, ABCG8,
CMTM4, PCSK6, HDLBP, SERPINA1, LSS, ATP2A2, TNS2, SERPINA5, SIK2, CPB2, AGXT, CYP4A22, AGXT2, GPR107, APOC4-APOC2, CES1, RRBP1, ARHGEF17, APOH, TMBIM1, TMT1A, ADH6, LAMB2, MAOB, PRODH2,
ABCB4, C4A, ACSM5, MTSS2, ITIH3, ALDH4A1, VTN, UROC1, KIF1C, PKD1, SLC66A2, HPD, ARHGEF11, PC, APOA5, TMEM63B, NFIC, ANGPTL3, C6, CFH, FGB, C4BPA, SEC16B, ALB, ADH1B,
SLC25A47, ORM2, MTND4P20, TAT, COL18A1, TMPRSS6, ORM1, GJB1, RUSF1, C3P1, FTCD, SLC39A14, SLC12A4, HGFAC, EPAS1, LRP1, BCL2L2, CTNND1, TF, ATRN, PROC, ITIH4, UGT2B10, GBF1, RAB5B,
C8A, C3, ACVR1B, MAP4, ALDH2, RAP1GAP, F9, ZHX3, F11, TOM1L2, PTPN23, ARHGAP35, H6PD, A2M, SH3PXD2A, SERPINF2, SLC22A1, SERPINF1, HPR, PPP6R2, CD81, AKR1C4, SLC2A2, SLC38A3, ARHGEF10L,
PTPRM, DNAJB2, OGDHL, FGA, VAV2, NFE2L1, TSPAN9, CNOT12, AMBP, HGD, DAG1, SERPINA4, SREBF2, ZC3H7B, BOK, C9, PCYT2, ITIH2, INPP5J, AMDHD1, FGG, SERPINC1, NUCB1, NDST1, MST1P2,
DAB2IP, PLXNB2, SERPIND1, PAH, SPTAN1, C2orf72, CLPTM1, PLXNB1, EPHX1, CIC, CDC42BPB, PROS1, GYS2, ITIH1, CFHR5, MEGF8, C8B, MST1, LDHD, ZCCHC14, HPN, ADH1A, KIAA1671, TAOK2, CYP2C8
